chemical compound accumulation: increased (Ins-1-P-Cer-D)
Saccharomyces cerevisiae S288C, Saccharomyces Genome Database phenotype annotations

Parent terms: is a chemical compound accumulation: increased

Genes whose perturbation gives this phenotype (1):
- ELO2 (fatty acid elongase ELO2): null, classical genetics, increased levels of IPC-D in the null mutant PMID:28745545
